# positive regulation of leukocyte migration

Organism: Homo sapiens
Source: Harmonizome dataset GO Biological Process Annotations 2025
Set type: biological process
Association: gene-biological process associations from curated gene annotations
Measurement: association by literature curation

Any process that activates or increases the frequency, rate, or extent of leukocyte migration. (Gene Ontology, GO_0002687)

Genes (29):
IL6R XCL1 F2RL1 LYVE1 ICAM1 TNF NCKAP1L THY1 IL6 PLVAP MDK FUT7 TNFRSF18 PTN MADCAM1 EDN3 F7 TNFSF18 MIA3 ZP3 LGALS3 EDN2 ADAM8 ZNF580 ADAM17
VEGFA RTN4 FUT4 AIF1

Link: http://amigo.geneontology.org/amigo/term/GO:0002687
